Organism: Homo sapiens
Source: Gene Ontology annotations
Aspect: biological process
Evidence codes: NAS non-traceable author statement

Genes annotated directly (1):
- IFNB1 (interferon beta 1): involved in, NAS PMID:8805651

Further genes annotated to more specific terms (6):
CIITA HSPH1 IFNL1 NLRC5 NLRP12 TAF7

GO term: regulation of MHC class I biosynthetic process
Any process that modulates the frequency, rate or extent of the chemical reactions and pathways resulting in the formation of MHC class I.
Identifier: GO:0045343
Synonyms: regulation of major histocompatibility complex class I biosynthesis; regulation of major histocompatibility complex class I biosynthetic process; regulation of MHC class I anabolism; regulation of MHC class I biosynthesis; regulation of MHC class I formation; regulation of MHC class I synthesis
Parent terms: is a regulation of macromolecule biosynthetic process
Regulates: regulates MHC class I biosynthetic process
Child terms with annotated genes: negative regulation of MHC class I biosynthetic process (1); positive regulation of MHC class I biosynthetic process (5)
